Organism: Homo sapiens
Source: miEAA, miRPathDB Reactome mature

microRNAs (9):
hsa-miR-376b-5p, hsa-miR-31-3p, hsa-miR-615-3p, hsa-miR-199a-5p, hsa-miR-376c-5p, hsa-miR-155-5p, hsa-miR-138-5p, hsa-miR-3691-5p, hsa-miR-8056

microRNA set: Adherens junctions interactions
